microRNA set: pronephric field specification (GO:0039003)
Species: Mus musculus
Database: miEAA, GO Annotations indirect mature

microRNAs (8):
mmu-miR-1962 mmu-miR-760-3p mmu-miR-335-3p mmu-miR-344g-3p mmu-miR-485-5p mmu-miR-3470a mmu-miR-129-5p mmu-miR-879-5p
